Compound: PD147955
Species: Homo sapiens
Database: Probes & Drugs

Targets (4):
- ABL1 (ABL proto-oncogene 1, non-receptor tyrosine kinase): biochemical pActivity 7.73
- LMNA (lamin A/C): biochemical pActivity 5.45
- RIN1 (Ras and Rab interactor 1): biochemical pActivity 7.73
- NSD2 (nuclear receptor binding SET domain protein 2): biochemical pActivity 6.95
